negative regulation of intracellular signal transduction
Homo sapiens, Harmonizome dataset GO Biological Process Annotations 2025

Any process that stops, prevents or reduces the frequency, rate or extent of intracellular signal transduction. (Gene Ontology, GO_1902532)

Link: http://amigo.geneontology.org/amigo/term/GO:1902532
Set type: biological process
Association: gene-biological process associations from curated gene annotations
Measurement: association by literature curation

Genes (298):
AARS1, ABCA7, ADGRG3, ADIPOQ, ADIPOR1, AIM2, AJUBA, AKT1S1, APLNR, ARHGAP12, ARHGAP17, ARHGAP22, ARHGAP25, ARHGAP29, ARHGAP45, ARRB2, ASXL1, BANK1, BCL2, BCL2L1, BMAL1, BMP7, C1D, C1QTNF3, CACTIN,
CALR, CARD19, CARD8, CASP8, CAV1, CAV3, CCDC22, CCN3, CD22, CD2AP, CGNL1, CHRFAM7A, CIB1, CILP, CNOT1, CPNE1, CREBRF, CRKL, CTNND1, CYLD, CYP26A1, CYP26B1, CYP26C1, CYRIB, DAB2IP,
DAG1, DDIT3, DDIT4, DDX3X, DEPTOR, DGKD, DGKG, DHDDS, DKK1, DLG5, DNAJA3, DRD2, DRD3, DUSP12, DUSP13B, DUSP16, DUSP2, DUSP28, DUSP29, DUSP3, DUSP4, DUSP5, DUSP6, DUSP8, EDN1,
EID2, EMILIN1, ENDOG, ENG, ESR1, EZH2, FAM89B, FBXW7, FKBP1B, FLCN, FNIP1, GBA1, GDF15, GMIP, GPER1, GREM1, GSK3A, GSK3B, GSTP1, HAPSTR1, HDAC7, HERPUD1, HLA-G, HUWE1, HYAL2,
IFI35, IGF1R, INPP5K, IRAK1, IRAK2, IRAK3, IRGM, ITCH, ITPR1, KANK2, KLF4, LAX1, LDLRAD4, LILRB4, LIMD1, LYN, MAGI2, MAP2K3, MAP2K5, MAP3K20, MAPK14, MAPKAPK5, MAPKBP1, MARK3, MDM2,
MINAR1, MKRN2, MLXIPL, MMACHC, MMP9, MOB4, MORN3, MSTN, MUL1, NF1, NFKBIA, NHERF1, NHERF4, NHLRC1, NKIRAS1, NKIRAS2, NLRC3, NLRP12, NLRP2, NLRP3, NLRX1, NMI, NOC2L, NOG, NOL3,
NOP53, NR0B1, NR1D1, NR1H4, OPRM1, OTUD3, OTUD7B, OVOL2, P2RX7, PAQR3, PDCD6, PDE10A, PDE11A, PDE2A, PDZD2, PEBP1, PER1, PHLDA3, PHLPP1, PIK3CB, PIK3IP1, PIK3R2, PINK1, PIP5KL1, PKHD1,
PKIA, PLAUR, PLEK, PLEKHA1, PLIN5, PLK3, PMEPA1, PP2D1, PPARA, PPARG, PPEF2, PPIF, PPM1A, PPM1B, PPP2CA, PPP2R1A, PRAME, PRDM15, PREX1, PREX2, PRKAA1, PRKAA2, PRKAR1A, PRKAR1B, PRKAR2A,
PRKAR2B, PRKCD, PSMD10, PTEN, PTPRJ, PYCARD, PYDC1, PYDC2, RACK1, RELA, RFFL, RHOH, RIOK3, RIPK1, RNF34, RNF39, RORA, RPS6KA1, RTKN2, RUBCN, SBNO1, SFRP5, SH2B3, SH3BP1, SH3BP4,
SH3GL2, SHANK2, SIKE1, SIRPA, SIRT1, SIRT7, SKI, SLA2, SLC24A4, SLC39A8, SLIT2, SLMAP, SMAD6, SMAD7, SMPD1, SNAI2, SPI1, SPRED1, SPRED2, SPRY3, SRC, STAMBP, STAT1, STAT3, STRIP1,
STRN3, STRN4, STUB1, STYXL2, TANK, TARBP2, TAX1BP1, TBC1D7, TGFBR3, THBS1, THEM4, TIPE1, TLE1, TMC8, TMEM127, TMSB4X, TNFAIP3, TNIP1, TNIP3, TREM2, TRIM15, TRIM39, TRIM40, TRIM59, TRIM60,
TSC1, TSC2, TSPAN6, TWIST1, UACA, UBR1, UBR2, URI1, USP20, USP32, USP49, VCP, VEPH1, VGLL4, WNK1, WTIP, WWC1, WWC2, WWC3, XBP1, ZC3H12A, ZMYND11, ZNF675
